Adenocarcinoma, Esophageal
Homo sapiens, miEAA, HMDD precursor

microRNAs (34):
- hsa-mir-22
- hsa-mir-330
- hsa-mir-21
- hsa-mir-193b
- hsa-mir-224
- hsa-mir-4521
- hsa-mir-16-2
- hsa-mir-125a
- hsa-mir-452
- hsa-mir-215
- hsa-mir-203a
- hsa-mir-378a
- hsa-mir-106b
- hsa-mir-205
- hsa-mir-331
- hsa-mir-27b
- hsa-mir-17
- hsa-mir-195
- hsa-mir-143
- hsa-mir-29c
- hsa-mir-221
- hsa-mir-340
- hsa-mir-25
- hsa-mir-210
- hsa-mir-149
- hsa-mir-145
- hsa-mir-31
- hsa-mir-126
- hsa-mir-23b
- hsa-mir-200a
- hsa-mir-192
- hsa-mir-671
- hsa-mir-451a
- hsa-mir-944
